resistance to chemicals: decreased (1,1'-azobis(N,N-dimethylformamide))
Candida albicans SC5314, Candida Genome Database phenotype annotations

Parent terms: is a resistance to chemicals: decreased

Genes whose perturbation gives this phenotype (1):
- ADH1 (Adh1p): null, homozygous diploid, classical genetics PMID:24607541
